glycogen storage disease XI
Danio rerio, Alliance of Genome Resources disease annotations

A glycogen storage disease that has material basis in homozygous mutation in the LDHA gene, which encodes lactate dehydrogenase, on chromosome 11p15.

Identifier: DOID:0061286
Synonyms: glycogenosis type XI; GLYCOGEN STORAGE DISEASE DUE TO LACTATE DEHYDROGENASE M-SUBUNIT DEFICIENCY; GSD11; GSD XI; lactate dehydrogenase A deficiency; lactate dehydrogenase deficiency type A
Parent terms: is a autosomal recessive disease; is a glycogen storage disease
Evidence codes: IEA electronic annotation

Associated genes (1):
- ldha (lactate dehydrogenase A4): implicated via orthology, IEA based on LDHA (Hsa)
